microRNA set: NONMMUG031215
Species: Mus musculus
Database: miEAA, NPInter precursor

microRNAs (5):
mmu-mir-150 mmu-mir-34a mmu-mir-27b mmu-mir-27a mmu-mir-222
